Organism: Mus musculus
Source: Alliance of Genome Resources curated wild-type expression
Aspect: anatomical structure

Genes expressed here (16):
- Anxa8 (annexin A8): (TS23, RNA in situ)
- Atp1b1 (ATPase, Na+/K+ transporting, beta 1 polypeptide): (TS23, RNA in situ)
- Btc (betacellulin, epidermal growth factor family member): (TS23, RNA in situ)
- Cebpa (CCAAT/enhancer binding protein alpha): (TS23, RNA in situ)
- Gata3 (GATA binding protein 3): (TS23, RNA in situ)
- Isl1 (ISL1 transcription factor, LIM/homeodomain): (TS23, RNA in situ)
- Kcnk1 (potassium channel, subfamily K, member 1): (TS23, RNA in situ)
- Meis1 (Meis homeobox 1): (TS23, RNA in situ)
- Mpzl2 (myelin protein zero-like 2): (TS23, RNA in situ)
- Nfib (nuclear factor I/B): (TS23, RNA in situ)
- Nr3c1 (nuclear receptor subfamily 3, group C, member 1): (TS23, RNA in situ)
- Pitx2 (paired-like homeodomain transcription factor 2): (TS23, RNA in situ)
- Rhbg (Rh family B glycoprotein): (TS23, RNA in situ)
- Scel (sciellin): (TS23, RNA in situ)
- Tjp2 (tight junction protein 2): (TS23, RNA in situ)
- Usf1 (upstream transcription factor 1): (TS23, RNA in situ)

Structure: labial swelling skin
Identifier: EMAPA:30429
Parent terms: is a female reproductive system epithelium; part of labial swelling
